# positive regulation of JNK cascade

Organism: Drosophila melanogaster
Source: Gene Ontology annotations
Aspect: biological process
Evidence codes: IBA biological aspect of ancestor; IDA direct assay; IEA electronic annotation; IGI genetic interaction; IMP mutant phenotype; IPI physical interaction

Any process that activates or increases the frequency, rate or extent of signal transduction mediated by the JNK cascade.

Genes annotated directly (34):
- Alg-2 (Apoptosis-linked gene-2): involved in, IDA PMID:16698022
- ALiX (ALG-2 interacting protein X): involved in, IDA PMID:16698022
- Ask1 (Apoptotic signal-regulating kinase 1): involved in, IDA PMID:21878507
- Atg9 (Autophagy-related 9): involved in, IGI with bsk PMID:24268699; IGI with puc PMID:24268699; IMP PMID:24268699
- ben (bendless): involved in, IGI with Uev1A PMID:23726905; IGI with hep PMID:24162658; IGI with Tak1 PMID:24162658; IGI with egr PMID:24162658; 2 more
- Cdc42 (Cell division cycle 42): involved in, IGI with Rac1, Pvr (part of vascular endothelial growth factor receptor signaling pathway) PMID:15457211
- Ced-12 (Ced-12): involved in, IDA (part of vascular endothelial growth factor receptor signaling pathway) PMID:15457211
- Cka (Connector of kinase to AP-1): involved in, IDA PMID:11865058; IGI with bsk PMID:11865058; IGI with Jra PMID:11865058; IGI with kay PMID:11865058; 2 more
- crc (cryptocephal): involved in, IMP PMID:27693235
- Crk (Crk oncogene): involved in, IDA (part of vascular endothelial growth factor receptor signaling pathway) PMID:15457211
- CYLD (Cylindromatosis): involved in, IMP PMID:17765686
- egr (eiger): involved in, IMP PMID:36858008; IMP PMID:37252939
- Gbp1 (Growth-blocking peptide 1): involved in, IGI with imd PMID:22355724
- grnd (grindelwald): involved in, IMP PMID:25874673
- hppy (happyhour): involved in, IMP PMID:21267071
- lncRNA:Hsromega (Heat shock RNA omega): involved in, IGI with Tak1 PMID:19737742; IGI with egr PMID:19737742; IGI with egr, puc PMID:19737742
- mbc (myoblast city): involved in, IDA (part of vascular endothelial growth factor receptor signaling pathway) PMID:15457211
- mir-306 (mir-306 stem loop): acts upstream of, IMP PMID:36222503
- mir-79 (mir-79 stem loop): acts upstream of, IMP PMID:36222503
- Mnn1 (Menin 1): involved in, IGI with kay PMID:16930585
- PEK (pancreatic eIF-2alpha kinase): involved in, IMP PMID:27693235
- Pvf1 (PDGF- and VEGF-related factor 1): involved in, IMP PMID:15602694
- Pvr (PDGF- and VEGF-receptor related): involved in, IDA PMID:15457211; IGI with Rac1, Cdc42 (part of vascular endothelial growth factor receptor signaling pathway) PMID:15457211
- Rac1 (Rac1): involved in, IGI with Cdc42, Pvr (part of vascular endothelial growth factor receptor signaling pathway) PMID:15457211
- rdx (roadkill): involved in, IMP PMID:19164706
- rpr (reaper): involved in, IDA PMID:12198495
- sigmar (salivary glands marred): involved in, IMP PMID:25836674
- slpr (slipper): involved in, IMP PMID:16888342
- spoon (spoonbill): involved in, IGI with Tak1 PMID:36858008
- Tak1 (TGF-beta activated kinase 1): involved in, IMP PMID:14519762; IGI with ben, Uev1A PMID:23726905
- Tnks (tankyrase): involved in, IDA PMID:36222503
- Traf4 (TNF-receptor-associated factor 4): involved in, IMP PMID:10021364; IDA PMID:12198495; IGI with bsk PMID:14585960; IGI with hep PMID:14585960; 2 more
- Traf6 (TNF-receptor-associated factor 6): involved in, IMP PMID:17765686; IGI with ben, Uev1A PMID:23726905
- Uev1A (Ubiquitin-conjugating enzyme variant 1A): involved in, IGI with egr PMID:23726905

Genes annotated directly: involved in, IBA (4):
Gadd45, POSH, Tao, Wnt2

Identifier: GO:0046330
Synonyms: up regulation of JNK cascade; up-regulation of JNK cascade; upregulation of JNK cascade
Parent terms: is a positive regulation of MAPK cascade; is a regulation of JNK cascade
Regulates: positively regulates JNK cascade
